Organism: Caenorhabditis elegans
Source: WormEnrichr library GO Cellular Component AutoRIF Predicted zscore
Set type: genes predicted for the term from their co-expression with genes already linked to it

Genes (200):
D2030.8 lsd-1 citk-2 F13A7.14 pqn-59 mys-1 jmjd-2 rcor-1 bmk-1 fsn-1 smc-6 nop-1 mig-5 trr-1 sftb-1 rad-54.L2 prp-8 dsh-2 top-2 rbr-2 sup-17 bltp-2 fcd-2 ulp-2 nasp-2
mcd-1 mbtr-1 hrpk-2 attf-2 lin-35 npp-21 F54D5.5 ints-7 mei-1 lag-1 ced-4 chk-1 mcm-4 wdr-5.1 sumv-1 smc-5 meg-2 sna-2 ccep-97 sdc-1 wapl-1 trul-1 drsh-1 capg-2 top-1
dcap-2 spdl-1 orc-4 efl-1 ztf-8 citk-1 C50F2.2 swsn-4 aspm-1 apc-1 srgp-1 ung-1 C50B6.3 tam-1 hel-1 isw-1 sgo-1 ctr-9 set-21 phf-10 lsy-12 gon-14 set-24 hsr-9 T07F8.4
xpo-1 brf-1 smc-3 sin-3 rsa-2 pold-2 ndc-80 dscc-1 swsn-6 panl-3 rbbp-5 B0205.1 ctf-4 aap-1 tim-1 him-1 jhdm-1 pig-1 hcp-6 cdl-1 pole-1 lex-1 Y119C1A.1 C41D11.3 lin-54
mcm-10 thoc-2 ska-1 scc-1 mes-4 capg-1 pbrm-1 nrd-1 pri-1 snpc-4 sas-5 scc-3 dpl-1 tba-1 sut-6 pcmd-1 lin-65 dog-1 bub-3 mcm-3 gldr-2 smgl-2 sas-6 emb-5 icp-1
hcf-1 dnsn-1 kle-2 dpff-1 hira-1 gon-4 rnr-1 F59E12.9 smrd-1 cdk-1 fbxa-206 cfp-1 clsp-1 nyn-2 vrk-1 mrg-1 brc-1 unc-59 cyk-4 swsn-7 npp-10 dcr-1 rpb-3 ubr-5 ssup-72
ergo-1 swsn-9 plk-1 ani-1 nfi-1 mig-14 smc-4 F12F6.1 usp-46 pcn-1 apr-1 pqe-1 rfc-3 rif-1.1 swsn-2.2 mis-12 htz-1 gfl-1 knl-2 ced-9 R09F10.3 hrpf-2 C49F5.6 spr-5 set-5
zen-4 sur-2 let-418 cyb-1 C08F8.3 cdc-5L fzy-1 act-2 hasp-1 lin-37 C47E8.4 lin-53 mcm-7 pap-1 ztf-18 athp-2 npp-8 asd-1 F10E9.3 pola-1 K08F9.4 eri-1 gei-6 rtfo-1 dom-3

Set: X chromosome (GO:0000805)
